IRF2 (interferon regulatory factor 2)
Homo sapiens, ChEA3 tissue library, heart

Content: genes co-expressed with the factor in samples of this tissue

Co-expressed genes (300):
ANKRD13C, SLC25A45, CD226, UBE3D, ZNF169, ZNF764, ATF7IP2, MTCO1P53, AC005336.5, HNF1A, PTMAP5, FTH1P11, SLC22A2, C1orf210, ZNF69, KCNH1, PTMAP2, TAL1, MTRNR2L5, KIAA0513, CENPO, WDR55, VPS37C, ANKRD40, RPF2,
FAM110A, FLAD1, METTL13, ST6GAL2, SAMHD1, PCYT1B, SP3, ZFPM2, GGA3, ATF1, RAB35, ZNF814, RAB3A, SFSWAP, NUAK2, ADAMTSL2, SAP30BP, PPA2, RUFY1, HEXIM1, RNF123, SRD5A3, UBE2V2, CDT1, SPTLC1,
DRG1, CGRRF1, BAIAP2L1, XRN1, CD68, TXLNA, USP49, ARHGAP26, FXYD5, POLD1, DNTTIP2, ANKHD1, ARFGAP2, PMM2, GTF2IRD2, XPO5, PTGS1, SRSF4, KDM3A, DGCR2, AC113404.1, MAP3K5, SPPL2A, ZMIZ1, ANKRD28,
B4GALT5, SRSF1, ISOC1, MCM5, RIOK3, LARP4B, GLB1, NDUFS6, LCOR, CAMK2D, NUMB, MTURN, CFAP68, MXD4, U2AF2, PPP4R2, DKC1, MED13, ELOVL7, ADIPOR1, PDS5A, DDX21, PKHD1L1, GLUL, ARPP19,
SMARCE1, FTH1P10, SLIT2, BTBD1, CREBBP, WDR26, OGFRL1, GSE1, ARL6IP5, SLC44A2, CAVIN2, SDHC, NFIX, TYRO3, ARL6IP4, MYLK, OAZ1, KDM5C, EIF3M, MLYCD, MTCO2P12, H2AC12, TRAM1, SERINC3, HSPA4,
ARID1A, PLEKHJ1, RBM8A, ZMYM2, PCM1, AC240274.1, COPB2, TGFB1, PARP1, MANF, USP15, RNF217, DCTN1, TACC2, ILF3, WARS1, CNOT1, GLS, ACSL1, RBM39, ARHGDIB, IHO1, CTC-325H20.7, MTHFD2P1, MRPL37P1,
AC074367.1, ADRB2, SLC9B1, CTC-454I21.3, CDKL1, HMGN1P14, SLC16A14, GBP1P1, PABIR3, CSKMT, MS4A10, AC104389.1, LINC03042, RFESD, DBP, CALM3, TAF1L, CTD-2554C21.1, SDR42E2, ABCB5, SMIM11B, AC004980.7, PMS2P2, RP11-43P5.1, SCUBE2,
RPS2P45, CNR2, IL32, CCT6B, MTND5P12, P2RY13, AC004386.4, RP11-478C6.1, RP5-1049N15.2, UBTFL11, RP11-578F21.6, RPL7AP64, RP11-154D6.2, GPR21, GRAMD4P3, RP11-618P17.4, C12orf57, CMB9-22P13.1, LPAR6, AGTR2, PPM1N, PMS2P7, CHST5, RP11-628J14.1, RP11-119H12.3,
RP11-358L22.2, DNAJB5P1, SETP5, C2, RP11-540D14.8, SEMA4A, CTD-2006C1.13, RP11-701H24.9, EIF4A2, IL10, CD3G, ZNF324B, NBR1, NUDT13, RETN, ZC2HC1C, C2CD4B, H2BC6, H4C16, AD000671.6, RHOXF2B, UST, UBAP2, HIGD2B, SLC35G6,
TRAF6, TTC33, H2BC15, ARIH2OS, SEPTIN7P9, CTD-2192J16.24, TENT5A, RNF43, HELZ2, CHUK, MTHFR, CD69, ZSCAN23, C17orf67, WDR74, RP11-475E11.9, SLC60A2P1, KLHL35, ZNF586, IGKV3D-15, SCRT1, PUS1, NAP1L5, TNFSF13B, AHSP,
RP11-354K4.1, CCDC142, SPATA1, MRPL55, IL5RA, ZBED8, C10orf62, LEKR1, SNHG33, MTRNR2L6, RAD51AP2, SEPTIN1, NEK8, CYB5D2, RBM14-RBM4, PPP1R3G, DNAI7, CA6, LNP1, H2BC8, SLU7, RBMX, ACTL10, GARS1, RP11-767L7.1,
LPXN, ICAM2, PXT1, RP11-665C16.1, CATIP, ZNF547, GPR85, MTCO3P11, GDF9, UBTFL9, CLDND2, CTD-2290C23.1, DPF3, ANKRD34A, RP11-460G11.2, HSD17B7P2, C19orf48P, HES1, CDNF, TASL, METTL14, PCNX2, RP11-93O17.2, IFIH1, H3C10
